Set: PMC5474565-onc2016488x2.xlsx-Table S8 MA9 Target Genes PCA-MLL-AF9 Target Genes In PC2 KMT2A
Species: Homo sapiens
Database: Enrichr library Rummagene transcription factors
Study: PMC5474565
Set type: gene sets mined from supplementary tables of open-access papers
Resource: https://rummagene.com/

Genes (41):
- IPCEF1 (interaction protein for cytohesin exchange factors 1)
- NFE2 (nuclear factor, erythroid 2)
- AK4 (adenylate kinase 4)
- DNAJC5B (DnaJ heat shock protein family (Hsp40) member C5 beta)
- SLC2A9 (solute carrier family 2 member 9)
- ZNF521 (zinc finger protein 521)
- BAALC (BAALC binder of MAP3K1 and KLF4)
- KIF26B (kinesin family member 26B)
- MEX3A (mex-3 RNA binding family member A)
- C1QTNF7 (C1q and TNF related 7)
- FOXP2 (forkhead box P2)
- DMRTA2 (DMRT like family A2)
- SV2A (synaptic vesicle glycoprotein 2A)
- EEF1G (eukaryotic translation elongation factor 1 gamma)
- FOXD1 (forkhead box D1)
- PHGDH (phosphoglycerate dehydrogenase)
- AK4P3 (adenylate kinase 4 pseudogene 3)
- PBX3 (PBX homeobox 3)
- COL23A1 (collagen type XXIII alpha 1 chain)
- SOBP (sine oculis binding protein homolog)
- CDCA5 (cell division cycle associated 5)
- SAMD10 (sterile alpha motif domain containing 10)
- THSD7A (thrombospondin type 1 domain containing 7A)
- SHOX2 (SHOX homeobox 2)
- SFMBT2 (Scm like with four mbt domains 2)
- NT5DC2 (5'-nucleotidase domain containing 2)
- ADGRL2 (adhesion G protein-coupled receptor L2)
- FADS1 (fatty acid desaturase 1)
- SMYD3 (SET and MYND domain containing 3)
- SLC45A3 (solute carrier family 45 member 3)
- RUBCNL (rubicon like autophagy enhancer)
- NRGN (neurogranin)
- TIE1 (tyrosine kinase with immunoglobulin like and EGF like domains 1)
- CACNA1E (calcium voltage-gated channel subunit alpha1 E)
- CHST13 (carbohydrate sulfotransferase 13)
- KCNN2 (potassium calcium-activated channel subfamily N member 2)
- HDAC9 (histone deacetylase 9)
- RPS9 (ribosomal protein S9)
- FSCN1 (fascin actin-bundling protein 1)
- LIN7A (lin-7 cell polarity scaffold A)
- MPIG6B (megakaryocyte and platelet inhibitory receptor G6b)
